pericentral hepatocyte, liver
Homo sapiens, Human Reference Atlas ASCT+B tables

Located in: hepatic plate
Organ: liver
References: https://doi.org/10.1053/j.gastro.2009.02.063; https://doi.org/10.1038/ncb3337; https://doi.org/10.1038/nature14863

Gene markers (2):
GLUL CYP3A4

Protein markers (1):
GLUL
